Organism: Mus musculus (genes given as human orthologs)
Source: Harmonizome dataset MPO Gene-Phenotype Associations
Set type: phenotype
Association: gene-phenotype associations from phenotyping studies of knockout mice
Measurement: association by various assays depending on phenotype

Genes (38):
AGPAT2 AMBN AMELY ANKH ANTXR1 CHUK CSF1 DLX5 DMP1 DSPP EDA EDARADD ENAM FAM20A FAM20C GJA1 ITGA11 KLK4 LAMA3 LRP4 MMP20 MSX2 NECTIN1 NFE2L2 NFIC
NOS2 OSTM1 PAX9 POSTN PTCH1 RUNX2 SLC24A4 SMPD3 SOSTDC1 SP3 SP6 TCIRG1 TGFB1

Gene set: abnormal tooth hard tissue morphology
any structural anomaly of the hard portion of the tooth surrounding the pulp, including the dentin, enamel and the cementum on the root (Mammalian Phenotype Ontology, MP_0003930)
Link: http://www.informatics.jax.org/searches/Phat.cgi?id=MP:0003930
